Organism: Homo sapiens
Source: Orphanet rare diseases and associated genes

Associated genes (5):
- YME1L1 (YME1 like 1 ATPase): disease-causing germline mutation(s), PMID:27495975
- ACO2 (aconitase 2): disease-causing germline mutation(s), PMID:25351951
- MCAT (malonyl-CoA-acyl carrier protein transacylase): disease-causing germline mutation(s), PMID:31915829
- MECR (mitochondrial trans-2-enoyl-CoA reductase): disease-causing germline mutation(s), PMID:37734847
- RTN4IP1 (reticulon 4 interacting protein 1): disease-causing germline mutation(s), PMID:26593267

Disease: Autosomal recessive isolated optic atrophy
A rare hereditary optic atrophy characterized by an early onset of bilateral optic nerve degeneration without other systemic features. Clinical manifestations include pallor of the optic disks, severe but slowly progressing visual impairment, and in some patients also paracentral scotoma, photophobia and dyschromatopsia.
Identifier: ORPHA:98676
Parent terms: is a Hereditary optic neuropathy
